Organism: Homo sapiens
Source: Rat Genome Database disease ontology annotations
Evidence codes: EXP inferred from experiment; IAGP association of genotype and phenotype

Genes annotated directly (1):
- EPB41 (erythrocyte membrane protein band 4.1): EXP from CTD; IAGP from ClinVar; IAGP from OMIM; 2 more

Disease: Elliptocytosis 1
Identifier: DOID:9005732
Synonyms: 4.1-Minus Trait; 4.1- TRAIT; EL1; Elliptocytosis, Rhesus-Linked Type; EPB41-RELATED DISORDER; Protein 4.1 of Erythrocyte Membrane, Defect of
Parent terms: is a hereditary elliptocytosis
